# GOMF_PHOSPHOLIPID_TRANSFER_ACTIVITY

Organism: Homo sapiens
Source: MSigDB 2026.2.Hs, GO molecular function

phospholipid transfer activity

Members (40):
OSBPL8 TMEM63B PITPNC1 VPS13D ABCB4 OSBPL6 PRELID2 MTTP ABCA3 PITPNA PLEKHA8 PLEKHA8P1 ESYT1 NME4 ABCA1 SCP2 CERT1 VAT1 PITPNM1 PRELID3A PITPNB PLTP PRELID3B OSBPL5 VPS13A
TRIAP1 PRELID1 CPTP ABCA7 MFSD2A OSBPL11 OSBP BLTP1 GLTP VPS13C GLTPD2 OSBPL10 CETP OSBPL9 STARD7

Exact source: GO:0120014
